# ribitol-5-phosphatase activity

Organism: Schizosaccharomyces pombe
Source: Gene Ontology annotations
Aspect: molecular function
Evidence codes: IBA biological aspect of ancestor; IEA electronic annotation; ISS sequence or structural similarity

Catalysis of the reaction: ribitol-5-phosphate + H20 = ribitol + phosphate.

Genes annotated directly (1):
- ptf1 (phosphoric monoester hydrolase): enables, ISS; IBA; IEA

Identifier: GO:0110130
Parent terms: is a phosphatase activity
